# GOBP_SPINAL_CORD_MOTOR_NEURON_DIFFERENTIATION

Organism: Mus musculus
Source: MSigDB 2026.2.Mm, GO biological process

spinal cord motor neuron differentiation

Members (43):
Abt1, Akt1, Arhgap36, Cacna1a, Cln8, Dicer1, Dync2h1, Gbx1, Gdpd5, Gigyf2, Gli2, Gli3, Hoxc10, Hoxd10, Ift172, Ighmbp2, Isl1, Isl2, Lbx1, Lhx3, Lhx4, Lmo4, Lonrf2, Mir17, Mir18,
Mir19a, Mir19b-1, Mir20a, Mir92-1, Mnx1, Nfe2l1, Nkx2-2, Olig2, Olig3, Phox2a, Ptch1, Scyl1, Scyl3, Sertm2, Shh, Tbx20, Tctn1, Zc4h2

Exact source: GO:0021522
